# PD226822

Organism: Homo sapiens
Source: Probes & Drugs

Targets (4):
- AMPC: biochemical pActivity 5.05
- LMNA (lamin A/C): biochemical pActivity 5.05
- POLB (DNA polymerase beta): biochemical pActivity 4.8
- RORC (RAR related orphan receptor C): biochemical pActivity 4.88
